Organism: Mus musculus
Source: Gene Ontology annotations
Aspect: biological process
Evidence codes: IDA direct assay; IEA electronic annotation; IMP mutant phenotype; ISO sequence orthology

Genes annotated directly (6):
- Ddit3 (DNA-damage inducible transcript 3): involved in, IMP (part of response to wounding; part of response to platelet-derived growth factor; part of artery development) PMID:24530784
- Enpp1 (ectonucleotide pyrophosphatase/phosphodiesterase 1): involved in, IMP (part of response to wounding; part of response to platelet-derived growth factor; part of artery development) PMID:24530784
- Grb10 (growth factor receptor bound protein 10): acts upstream of or within, IMP PMID:26941017
- Kcnn4 (potassium intermediate/small conductance calcium-activated channel, subfamily N, member 4): involved in, ISO
- Mir504 (microRNA 504): acts upstream of or within positive effect, IDA PMID:26941017
- Prnp (prion protein): involved in, ISO; IEA

GO term: vascular associated smooth muscle cell migration
The orderly movement of a vascular associated smooth muscle cell from one site to another.
Identifier: GO:1904738
Synonyms: vascular smooth muscle cell migration
Parent terms: is a smooth muscle cell migration
